Endothelial cell, Eye
Mus musculus, CellMarker 2.0

Cell Ontology: CL:0000115
Papers: NOTCH1 signaling induces pathological vascular permeability in diabetic retinopathy. Proceedings of the National Academy of Sciences of the United States of America 2019 (PMID 30787185) | Single-cell transcriptomics of suprachiasmatic nuclei reveal a Prokineticin-driven circadian network. The EMBO journal 2021 (PMID 34487375)
Tissue: Eye
Condition: normal

Marker genes (6):
- Dcn (decorin): review (PMID 34487375)
- Dll4 (delta like canonical Notch ligand 4): experiment (PMID 30787185)
- Jag1 (jagged 1): experiment (PMID 30787185)
- Lum+: review (PMID 34487375)
- Notch1 (notch 1): experiment (PMID 30787185)
- Notch4 (notch 4): experiment (PMID 30787185)
